abnormal cued conditioning behavior
Mus musculus, Mouse Genome Informatics, Mammalian Phenotype annotations of single-gene genotypes

anomaly in the ability of an animal to learn and remember an association between an aversive experience (the unconditioned stimulus (US), usually a shock) and a neutral stimulus (the conditioned stimulus (CS), usually an auditory cue or light flash)

Identifier: MP:0001454
Synonyms: abnormal context-trace conditioning; abnormal cued conditioning behaviour; cued conditioning anomalies; cued fear conditioning abnormalities; fear conditioning abnormalities
Parent terms: is a abnormal associative learning
Child terms with annotated genes: enhanced cued conditioning behavior (28); impaired cued conditioning behavior (78)

Genes whose perturbation gives this phenotype (60):
- Add2 (adducin 2): Add2<tm1Llp>/Add2<tm1Llp> PMID:15728854
- Aff2 (AF4/FMR2 family, member 2): Aff2<tm1Dln>/Y PMID:11923441
- Amph (amphiphysin): Amph<tm1Pdc>/Amph<tm1Pdc> PMID:11879655
- App (amyloid beta precursor protein): App<tm1Cwe>/App<tm1Cwe> PMID:8001115
- Arc (activity regulated cytoskeletal-associated protein): Arc<tm1.1Kuhl>/Arc<tm1.1Kuhl> PMID:17088210
- Atxn1 (ataxin 1): Atxn1<tm1Hzo>/Atxn1<+> PMID:12086639
- Camk2a (calcium/calmodulin-dependent protein kinase II alpha): Camk2a<tm1Mllr>/Camk2a<tm1Mllr> PMID:12408852
- Cnr1 (cannabinoid receptor 1): Cnr1<tm2Ltz>/Cnr1<tm2Ltz> PMID:23785142
- Creb1 (cAMP responsive element binding protein 1): Creb1<tm1Gsc>/Creb1<tm1Gsc> PMID:7923378
- Crem (cAMP responsive element modulator): Crem<tm1.1Endo>/Crem<tm1.1Endo> PMID:18562617
- Ctnna2 (catenin alpha 2): Ctnna2<cdf>/Ctnna2<cdf> PMID:12089526
- Ctnnd2 (catenin delta 2): Ctnnd2<tm1Lxin>/Ctnnd2<tm1Lxin> PMID:15380068
- Del(16Dgcr2-Hira)3Aam: Del(16Dgcr2-Hira)3Aam/+ PMID:18469815
- Drd3 (dopamine receptor D3): Drd3<tm1Stl>/Drd3<tm1Stl> PMID:9354330
- Eef1d (eukaryotic translation elongation factor 1 delta): Eef1d<tm1.2Mkma>/Eef1d<tm1.2Mkma> PMID:30333725
- Epha6 (Eph receptor A6): Epha6<tm1Lex>/Epha6<tm1Lex> PMID:18450376
- Fam20c (FAM20C, golgi associated secretory pathway kinase): Fam20c<tm1Lex>/Fam20c<tm1Lex> PMID:22732358
- Fez1 (fasciculation and elongation protein zeta 1): Fez1<tm1Kei>/Fez1<tm1Kei> PMID:18647754
- Gabrd (gamma-aminobutyric acid (GABA) A receptor, subunit delta): Gabrd<tm1Geh>/Gabrd<tm1Geh> PMID:15897254
- Gdi1 (GDP dissociation inhibitor 1): Gdi1<tm1Toni>/Y PMID:12354782; Gdi1<tm1Toni>/Y PMID:18829665
- Gjd2 (gap junction protein, delta 2): Gjd2<tm1Kwi>/Gjd2<tm1Kwi> PMID:18498740
- Grik2 (glutamate receptor, ionotropic, kainate 2 (beta 2)): Grik2<tm1Sfh>/Grik2<tm1Sfh> PMID:15673679
- Grin2b (glutamate receptor, ionotropic, NMDA2B (epsilon 2)): Grin2b<tm1Tya>/Grin2b<tm1Tya> PMID:16710293
- Grm5 (glutamate receptor, metabotropic 5): Grm5<tm1.2Jixu>/Grm5<tm1.2Jixu> PMID:19321764
- Gtf2ird1 (general transcription factor II I repeat domain-containing 1): Gtf2ird1<tm1Lro>/Gtf2ird1<tm1Lro> PMID:17680805
- Il4i1 (interleukin 4 induced 1): Il4i1<tm1Lex>/Il4i1<tm1Lex>
- Jakmip1 (janus kinase and microtubule interacting protein 1): Jakmip1<tm1(KOMP)Vlcg>/Jakmip1<tm1(KOMP)Vlcg> PMID:26627310
- Kcne1 (potassium voltage-gated channel, Isk-related subfamily, member 1): Kcne1<tm1b(EUCOMM)Hmgu>/Kcne1<tm1b(EUCOMM)Hmgu>
- Kcnn2 (potassium intermediate/small conductance calcium-activated channel, subfamily N, member 2): Kcnn2<tm2Jpad>/Kcnn2<+> PMID:16467533
- Kctd16 (potassium channel tetramerisation domain containing 16): Kctd16<tm1.1Bet>/Kctd16<tm1.1Bet> PMID:27717812
- Kl (klotho): Kl<kl>/Kl<kl> PMID:12475907
- Limk1 (LIM domain kinase 1): Limk1<tm1Zpj>/Limk1<tm1Zpj> PMID:12123613
- Lynx1 (Ly6/neurotoxin 1): Lynx1<tm1Htz>/Lynx1<tm1Htz> PMID:16950157
- Lypd1 (Ly6/Plaur domain containing 1): Lypd1<tm1.1Tmj>/Lypd1<tm1.1Tmj> PMID:19246390
- Mapk1 (mitogen-activated protein kinase 1): Mapk1<tm1Kuta>/Mapk1<tm1Kuta> PMID:17913910
- Mapt (microtubule-associated protein tau): Mapt<tm1(Mecp2)Jae>/Mapt<tm1(Mecp2)Jae> PMID:22378884
- Mecp2 (methyl CpG binding protein 2): Mecp2<tm1Pplt>/Y PMID:16467389; Mecp2<tm1Bird>/Y PMID:18321864
- Nab2 (Ngfi-A binding protein 2): Nab2<tm1b(EUCOMM)Hmgu>/Nab2<tm1b(EUCOMM)Hmgu>
- Npas2 (neuronal PAS domain protein 2): Npas2<tm1Slm>/Npas2<tm1Slm> PMID:10864874
- p23-ST1: p23-ST1/p23-ST1 PMID:19924295
- Penk (preproenkephalin): Penk<tm1Dwp>/Penk<tm1Dwp> PMID:11172058
- Plat (plasminogen activator, tissue): Plat<tm1Mlg>/Plat<tm1Mlg> PMID:10762331
- Prkacb (protein kinase, cAMP dependent, catalytic, beta): Prkacb<tm2Gsm>/Prkacb<tm2Gsm> PMID:12139926
- Prkcb (protein kinase C, beta): Prkcb<tm1Tara>/Prkcb<tm1Tara> PMID:10934237
- Prrt2 (proline-rich transmembrane protein 2): Prrt2<tm1b(KOMP)Wtsi>/Prrt2<tm1b(KOMP)Wtsi>
- Ptchd1 (patched domain containing 1): Ptchd1<tm1b(KOMP)IcsOrl>/Ptchd1<tm1b(KOMP)IcsOrl>
- Ptprg (protein tyrosine phosphatase receptor type G): Ptprg<tm1Shar>/Ptprg<tm1Shar> PMID:16782895
- Rai1 (retinoic acid induced 1): Rai1<tm1Jrl>/Rai1<tm1Jrl> PMID:17517686
- Rin1 (Ras and Rab interactor 1): Rin1<tm1Colc>/Rin1<tm1Colc> PMID:12574403
- St8sia2 (ST8 alpha-N-acetyl-neuraminide alpha-2,8-sialyltransferase 2): St8sia2<tm1Jxm>/St8sia2<tm1Jxm> PMID:15140899
- Stx1a (syntaxin 1A (brain)): Stx1a<tm1Tfuj>/Stx1a<tm1Tfuj> PMID:16723534
- Tbr1 (T-box brain transcription factor 1): Tbr1<tm1Jlr>/Tbr1<+> PMID:24441682
- Th (tyrosine hydroxylase): Th<tm1Tna>/Th<+> PMID:10704516
- Timp2 (tissue inhibitor of metalloproteinase 2): Timp2<tm1Jjc>/Timp2<tm1Jjc> PMID:15979591; Timp2<tm1Pds>/Timp2<tm1Pds> PMID:15979591
- tmgc31: tmgc31/tmgc31 PMID:17629744
- Tmod2 (tropomodulin 2): Tmod2<tm1Hzo>/Tmod2<tm1Hzo> PMID:12799133
- Vdac1 (voltage-dependent anion channel 1): Vdac1<tm1Wjc>/Vdac1<tm1Wjc> PMID:11907043
- Vdac3 (voltage-dependent anion channel 3): Vdac3<tm1Wjc>/Vdac3<tm1Wjc> PMID:11907043
- Vldlr (very low density lipoprotein receptor): Vldlr<tm1Her>/Vldlr<tm1Her> PMID:12167620
- Wfs1 (wolframin ER transmembrane glycoprotein): Wfs1<tm1Koks>/Wfs1<tm1Koks> PMID:19041897

Further genes annotated to more specific terms (99):
- Ankfn1 (ankyrin-repeat and fibronectin type III domain containing 1)
- Arid1b (AT-rich interaction domain 1B)
- Arx (aristaless related homeobox)
- Auts2 (autism susceptibility candidate 2)
- Babam1 (BRISC and BRCA1 A complex member 1)
- Bbs4 (Bardet-Biedl syndrome 4)
- Btbd9 (BTB domain containing 9)
- Cacna1c (calcium channel, voltage-dependent, L type, alpha 1C subunit)
- Camk4 (calcium/calmodulin-dependent protein kinase IV)
- Caskin1 (CASK interacting protein 1)
- Cbarp (calcium channel, voltage-dependent, beta subunit associated regulatory protein)
- Cdh2 (cadherin 2)
- Cdkl5 (cyclin dependent kinase like 5)
- Chrm3 (cholinergic receptor, muscarinic 3, cardiac)
- Comt (catechol-O-methyltransferase)
- Crtc1 (CREB regulated transcription coactivator 1)
- Ctsa (cathepsin A)
- Cul4a (cullin 4A)
- Cyfip1 (cytoplasmic FMR1 interacting protein 1)
- Dbn1 (drebrin 1)
- Dtnbp1 (dystrobrevin binding protein 1)
- Ehmt1 (euchromatic histone methyltransferase 1)
- Eif4h (eukaryotic translation initiation factor 4H)
- Emd (emerin)
- Eps8l2 (EPS8-like 2)
- Esr2 (estrogen receptor 2 (beta))
- Fgf13 (fibroblast growth factor 13)
- Fmr1 (fragile X messenger ribonucleoprotein 1)
- Frrs1l (ferric-chelate reductase 1 like)
- Ftsj1 (FtsJ RNA 2'-O-methyltransferase 1)
- Fuca1 (fucosidase, alpha-L- 1, tissue)
- Fxyd6 (FXYD domain-containing ion transport regulator 6)
- Fzd3 (frizzled class receptor 3)
- G2e3 (G2/M-phase specific E3 ubiquitin ligase)
- Gabra2 (gamma-aminobutyric acid type A receptor subunit alpha 2)
- Gabra5 (gamma-aminobutyric acid type A receptor subunit alpha 5)
- Gatad2b (GATA zinc finger domain containing 2B)
- Git1 (GIT ArfGAP 1)
- Gmppa (GDP-mannose pyrophosphorylase A)
- Gnpat (glyceronephosphate O-acyltransferase)
- Gpr88 (G-protein coupled receptor 88)
- Gria1 (glutamate receptor, ionotropic, AMPA1 (alpha 1))
- Idnk (IDNK gluconokinase)
- Kansl1 (KAT8 regulatory NSL complex subunit 1)
- Kcnt1 (potassium channel, subfamily T, member 1)
- Kctd12 (potassium channel tetramerisation domain containing 12)
- Kdm5c (lysine demethylase 5C)
- Kif21b (kinesin family member 21B)
- Ksr1 (kinase suppressor of ras 1)
- Lgals3 (lectin, galactose binding, soluble 3)
- Lrrtm1 (leucine rich repeat transmembrane neuronal 1)
- Matr3 (matrin 3)
- Myt1l (myelin transcription factor 1-like)
- Ncf1 (neutrophil cytosolic factor 1)
- Nexmif (neurite extension and migration factor)
- Nlgn3 (neuroligin 3)
- Npr2 (natriuretic peptide receptor 2)
- Nrg3 (neuregulin 3)
- Nrn1 (neuritin 1)
- Nsg2 (neuron specific gene family member 2)
- Nufip1 (nuclear FMR1 interacting protein 1)
- Omd (osteomodulin)
- P2rx5 (purinergic receptor P2X, ligand-gated ion channel, 5)
- Pald1 (phosphatase domain containing, paladin 1)
- Pde4b (phosphodiesterase 4B, cAMP specific)
- Pomk (protein-O-mannose kinase)
- Psd3 (pleckstrin and Sec7 domain containing 3)
- Ptma (prothymosin alpha)
- Rab39b (RAB39B, member RAS oncogene family)
- Rmrp (RNA component of mitochondrial RNAase P)
- Rps23rg1 (ribosomal protein S23, retrogene 1)
- Septin14 (septin 14)
- Shank3 (SH3 and multiple ankyrin repeat domains 3)
- Sla2 (Src-like-adaptor 2)
- Slc25a18 (solute carrier family 25 (mitochondrial carrier), member 18)
- Slc6a1 (solute carrier family 6 (neurotransmitter transporter, GABA), member 1)
- Slitrk2 (SLIT and NTRK-like family, member 2)
- Slitrk4 (SLIT and NTRK-like family, member 4)
- Sowaha (sosondowah ankyrin repeat domain family member A)
- Sp4 (trans-acting transcription factor 4)
- Spire1 (spire type actin nucleation factor 1)
- Src (src proto-oncogene, non-receptor tyrosine kinase)
- St6gal2 (beta galactoside alpha 2,6 sialyltransferase 2)
- Syngap1 (synaptic Ras GTPase activating protein 1 homolog (rat))
- Tasor (transcription activation suppressor)
- Tcf4 (transcription factor 4)
- Tent5a (terminal nucleotidyltransferase 5A)
- Tmem132e (transmembrane protein 132E)
- Tmem35a (transmembrane protein 35A)
- Trpv1 (transient receptor potential cation channel, subfamily V, member 1)
- Tubg1 (tubulin, gamma 1)
- Tulp4 (TUB like protein 4)
- Ubqln4 (ubiquilin 4)
- Upf3b (UPF3 regulator of nonsense transcripts homolog B (yeast))
- Washc4 (WASH complex subunit 4)
- Wwc1 (WW, C2 and coiled-coil domain containing 1)
- Zc3h12b (zinc finger CCCH-type containing 12B)
- Zfyve27 (zinc finger, FYVE domain containing 27)
- Zic2 (zinc finger protein of the cerebellum 2)
